Organism: Homo sapiens
Source: Enrichr library Rummagene signatures
Set type: gene sets mined from supplementary tables of open-access papers
Resource: https://rummagene.com/

Labelled up (17):
CAD CDC42BPB CELSR2 EGR1 EMP2 FN1 FUT8 GBA1 LAMB2 MYO1C PALLD PIP5K1C SDC4 SLC7A8 TMEM38B TRPM4 VAV3

Gene list: PMC9538974-JCB 202111137 TableS3.xlsx-AD16 EX527 Up Genes GO BP-Unnamed 57
Study: PMC9538974
